Organism: Homo sapiens
Source: DSigDB
Evidence: approved drug, PubChem bioassay activity

Targets (9):
- AHR (aryl hydrocarbon receptor): AhR Potency (uM) 65.1481 uM
- NAE1 (NEDD8 activating enzyme E1 subunit 1)
- NFE2L2 (NFE2 like bZIP transcription factor 2): Potency 25.2642 uM; Ratio Potency (uM) 33.0501 uM; Potency 42.1632 uM
- PLK1 (polo like kinase 1): DR_IC50uM_Run1 6.629 uM
- PRKD1 (protein kinase D1): DR_IC50uM_Run1 6.8848 uM
- PTBP1 (polypyrimidine tract binding protein 1)
- SLC5A7 (solute carrier family 5 member 7)
- TDP1 (tyrosyl-DNA phosphodiesterase 1): Potency 0.5805 uM; Potency 1.4581 uM
- UBE2M (ubiquitin conjugating enzyme E2 M)

Compound: AMILORIDE HYDROCHLORIDE
